Structure: hindlimb digit 1 interphalangeal joint
Species: Mus musculus
Database: Alliance of Genome Resources curated wild-type expression
Identifier: EMAPA:26430
Parent terms: is a hindlimb interphalangeal joint; part of hindlimb digit 1
Aspect: anatomical structure

Genes expressed here (1):
- Chrd (chordin): (TS23, RNA in situ) PMID:10767089
